ATMIN
Homo sapiens, miEAA, NPInter mature

microRNAs (30):
- hsa-miR-574-3p
- hsa-miR-578
- hsa-miR-744-3p
- hsa-miR-587
- hsa-miR-592
- hsa-miR-126-3p
- hsa-miR-1237-3p
- hsa-miR-4297
- hsa-miR-1197
- hsa-miR-146b-3p
- hsa-miR-874-3p
- hsa-miR-552-3p
- hsa-miR-425-5p
- hsa-miR-449c-3p
- hsa-miR-146a-3p
- hsa-miR-873-5p
- hsa-miR-600
- hsa-miR-643
- hsa-miR-145-3p
- hsa-miR-374b-3p
- hsa-miR-4277
- hsa-miR-1227-3p
- hsa-miR-3182
- hsa-miR-34b-3p
- hsa-miR-32-3p
- hsa-miR-7-1-3p
- hsa-miR-7-2-3p
- hsa-miR-30e-3p
- hsa-miR-30d-3p
- hsa-miR-636
